Organism: Mus musculus
Source: MSigDB 2026.2.Mm, Mammalian Phenotype Ontology

Members (32):
Azi2 Cd14 Cxcl5 Ddx19b Dhx58 Flt3 Ifih1 Ifnar1 Ifnar2 Irak1 Irak2 Irak4 Irf1 Irf5 Irf7 Irf9 Klra17 Map3k8 Mapk14 Mavs Myd88 Pacsin1 Peli1 Rnf122 Rsad2
Tank Tlr7 Tlr9 Trim29 Trim65 Unc93b1 Znfx1

Set: MP_ABNORMAL_INTERFERON_ALPHA_SECRETION
anomaly in the production or release of one of the type I interferons produced by peripheral blood leukocytes or lymphoblastoid cells that has antiviral activity and activates natural killer cells and B cells
Exact source: MP:0008557
